# TSC22D3 (TSC22 domain family member 3)

Organism: Homo sapiens
Source: TFLink, small- and large-scale evidence

Targets (5):
- CCND1 (cyclin D1)
- CDKN1A (cyclin dependent kinase inhibitor 1A)
- FOXO1 (forkhead box O1)
- FOXO3 (forkhead box O3)
- FOXO4 (forkhead box O4)
